Relations of Homo sapiens GGNBP2 in MSigDB transcription factor motif sets, through Pathway Commons

GGNBP2 has its expression controlled by CEBPA; DDIT3; EBF2; ELF2; ELK1; ETS1; ETS2; GTF3A; HNF4A; KAT2B; MAF; MAZ; MYOD1; MYOG; NHLH1; PCBP1; POU2F1; RELA; REPIN1; RFX1; SP1; SP3; SPI1; TCF3; TFAP2C.
GGNBP2 has its expression controlled by TFAP4; VSX1; ZEB1.